GATA1 (GATA binding protein 1) (part 7 of 7)
Homo sapiens, UniBind robust binding sites

Method: ChIP-seq peaks with a well-placed motif match, within 1000 bases of a transcription start site; from most of the collection's experiments

Genes with a site, most supported first, continued:
AL096828.3, MIR4326, COL20A1, FNDC11, HELZ2, RTEL1-TNFRSF6B, RTEL1, ENSG00000268858, PRPF6, IQSEC3P3, ENSG00000290523, AJ009632.1, ENSG00000279648, C21orf91, AP000431.2, ENSG00000226043, AP001442.1, AP001439.1, ADAMTS1, AP001599.1, CLDN17, ENSG00000229046, MIS18A, URB1, ENSG00000256073,
CFAP298-TCP10L, LINC01690, OLIG2, LINC00945, OLIG1, AP000282.1, IFNAR2, IFNAR2-IL10RB, IFNGR2, GART, SON, ENSG00000234703, ENSG00000231300, ENSG00000289001, DOP1B, CBR3-AS1, CHAF1B, ENSG00000279365, ENSG00000223741, DSCR10, LOC100288590, ENSG00000288266, PSMG1, ENSG00000237373, LCA5L,
B3GALT5, B3GALT5-AS1, BACE2, MIR3197, ENSG00000280109, ENSG00000184012, ABCG1, TFF2, TFF1, TMEM97P1, RRP1, ENSG00000228709, KRTAP10-6, PTTG1IP, ENSG00000289009, ENSG00000288842, AJ011931.1, AJ239328.1, RPL18AP2, ENSG00000290931, RPL31P62, AC007666.2, ENSG00000093100, AC016027.3, BCRP7,
ENSG00000283583, ENSG00000271275, KRT18P62, UFD1, CDC45, TBX1, RPL7AP70, ARVCF, MIR185, ENSG00000236540, AC006547.2, CCDC188, ZNF74, KLHL22, CCDC74BP1, TMEM191A, AC002472.1, TUBA3GP, BCRP2, ENSG00000133475, AP000553.8, PPM1F, PRAMENP, IGLV4-69, IGLVI-68,
ENSG00000275361, ENSG00000233720, ENSG00000254308, IGLV7-46, ENSG00000232603, ZNF280B, ENSG00000253120, IGLV3-25, AC244250.1, IGLV2-18, IGLV3-12, ENSG00000274381, ENSG00000226477, IGLV2-8, MIR650, IGLV3-7, ENSG00000226420, ENSG00000253234, ENSG00000211674, IGLC2, IGLC5, IGLC7, RSPH14, AP000345.3, ENSG00000224277,
AP000345.2, ENSG00000211683, ADORA2A, AP000355.1, AL022323.2, KIAA1671, KIAA1671-AS1, CRYBA4, MIATNB, AL008638.4, ENSG00000224027, ENSG00000289489, AL121885.1, ENSG00000227838, PITPNB, TTC28-AS1, ENSG00000277460, ENSG00000276150, MIR5739, HSCB, CHEK2, ENSG00000278292, NIPSNAP1, ENSG00000227201, AC004832.5,
MTFP1, SEC14L3, LOC107985579, GAL3ST1, ENSG00000276057, ENSG00000276664, DRG1, ENSG00000285404, ENSG00000236054, RNA5SP497, ISX, Z82244.1, MTCO3P20, MTATP6P20, ENSG00000288778, APOL2, Z80897.2, NCF4, KCTD17, ENSG00000231467, C1QTNF6, ANKRD54, MIR658, SOX10, TOMM22,
ENSG00000228274, AL021707.3, AL021707.5, APOBEC3B-AS1, LOC107985563, LOC124905119, TMA7B, MCHR1, SLC25A17, RBX1, ENSG00000213857, C22orf46P, CCDC134, ENSG00000184068, SHISA8, Z99716.1, LOC101927344, RRP7BP, ENSG00000229608, ENSG00000226989, TTLL1-AS1, ENSG00000224856, AL031595.3, PHF21B, SIRAL2,
LOC124905134, AL121672.1, TBC1D22A-AS1, TAFA5-AS1, IL17REL, AL034546.1, PPP6R2, AC000050.1, CHL1, ENSG00000224318, RPS8P6, CRB3P1, ENSG00000229241, MRPS10P2, ENSG00000144455, ITPR1-DT, BHLHE40-AS1, ARL8B, LOC105376944, IL17RE, CRELD1, PRRT3, GHRLOS, ENSG00000276678, SEC13,
ATP2B2, ENSG00000224771, LOC102723663, ENSG00000236062, CRIP1P1, TMEM40, ENSG00000231362, CHCHD4, TMEM43, LINC01267, SLC6A6, GRIP2, COL6A4P1, ENSG00000226427, MIR563, ENSG00000224728, AC090948.1, AC010139.1, ENSG00000214286, ZNF385D, ENSG00000231395, ENSG00000224822, THRB, RNA5SP125, ENSG00000275227,
ENSG00000272282, LINC01981, CMC1, KRT18P15, DYNC1LI1, ENSG00000237676, SUGT1P2, ENSG00000223899, ENSG00000235424, AC007483.1, ARPP21-AS1, LINC02033, RNU6ATAC4P, RPS16P4, GOLGA4, GOLGA4-AS1, APRG1, DLEC1, RNU6-235P, XYLB, RNU6-1227P, LOC105377035, ENSG00000287958, RPSA, ENSG00000223797,
LOC105377043, LOC124900553, RNU4-78P, VIPR1, CCDC13-AS1, AC099329.1, ZNF662, AC006058.3, ZNF852, ZKSCAN7, ZNF35, ZNF502, ENSG00000279017, SLC6A20, LZTFL1, AC099782.2, XCR1, CCR1, CCR3, CCR2, MAP4, TREX1, PFKFB4, MIR711, SLC26A6,
MIR6824, AC137630.2, ENSG00000285416, WDR6, DALRD3, MIR425, MIR191, IMPDH2, AC137630.3, MIR4271, DAG1, UBA7, GNAT1, SEMA3B, ENSG00000232352, MIR6872, NPRL2, CYB561D2, ENSG00000272104, RNA5SP131, POC1A, WDR82, NISCH, TNNC1, UQCC5,
GNL3, NEK4, ENSG00000272305, AC012467.2, ARHGEF3, APPL1, ARF4, ENSG00000213509, RPP14, HTD2, FAM107A, AC126121.2, ENSG00000240097, THOC7-AS1, PSMD6-AS1, AC012557.2, LOC124906380, LINC00994, ENSG00000239926, SLC25A26, KBTBD8, AC020655.1, AC114401.1, TAFA4, AC104445.1,
ENSG00000242094, ENSG00000270562, RNA5SP136, ENSG00000182921, LINC00960, POU1F1, CGGBP1, ZNF654, LOC128031834, ABCF2P1, DHFR2, OR5AC1, AC117473.1, OR5K3, ENSG00000244653, ENSG00000250562, GPR15, PDLIM1P4, DCBLD2, FILIP1L, RNU6-865P, RDUR, ENSG00000243635, CBLB, ENSG00000288848,
MTND4LP3, MTND4P16, MTND3P6, MTND2P14, CD47, RPL13P8, DPPA2, AC092916.1, PHLDB2, AC117509.1, MIR567, ENSG00000283669, BTLA, ATG3, CCDC80, CD200R1, GTPBP8, AC074044.1, LINC02044, BOC, CFAP44-AS1, ENSG00000241529, QTRT2, CCDC191, ENSG00000242816,
CD80, PLA1A, ENSG00000286584, ENSG00000288667, GSK3B-DT, NDUFB4, MIR5682, HCLS1, CASR, MIX23, FAM162A, ENSG00000275348, SEC22A, HEG1, RNA5SP137, SLC12A8, FAM86JP, LINC02614, AC092903.2, LOC124909426, KLF15, NUP210P1, ENSG00000240562, MIR6825, RNA5SP139,
AL449214.1, AC080005.1, LINC01565, ENSG00000239503, ENSG00000244065, ENSG00000241673, COPG1, ENSG00000270492, PLXND1, RNY3P13, LINC02014, ENSG00000249846, FAM86HP, AC130888.1, GSTO3P, LOC100420298, NUDT16, ACP3, BFSP2, TOPBP1, C3orf36, STAG1, STAG1-DT, ENSG00000249407, RNA5SP142,
MRAS, CEP70, ENSG00000174715, PRR23B, PISRT1, CLSTN2, ENSG00000249540, ZBTB38, ENSG00000288585, ENSG00000244124, XRN1, ATR, RNA5SP143, ENSG00000199319, RNU7-47P, HLMR1, AC131210.1, LNCSRLR, ENSG00000243347, AGTR1, AC092979.1, EEF1A1P45, ENSG00000239351, SERP1, EIF2A,
ERICH6, MINDY4B, CLRN1, ENSG00000239265, GPR171, P2RY14, P2RY13, AC092924.1, LOC102724289, RN7SL300P, LINC03109, ENSG00000242151, MME, ENSG00000239443, RPL6P7, PLCH1, KCNAB1-AS1, TIPARP, LINC00886, AC084212.1, MLF1, LXN, AC080013.4, IL12A-AS1, MIR16-2,
MIR15B, KRT8P12, ENSG00000260572, B3GALNT1, SRP14P5, SPTSSB, MTCO3P38, HMGN1P8, AC124893.1, RPL21P43, AC078795.1, LRRC34, LRRIQ4, PHC3, EIF5A2, AC061708.1, NAP1L5P1, AC068759.1, NLGN1, ENSG00000231310, FGFR3P4, LOC105374235, ZMAT3, MTHFD2P7, CCDC39-AS1,
CCDC39, ENSG00000278026, AC084211.1, ENSG00000241098, SNORA63E, ENSG00000251730, KLHL24, YEATS2, EEF1A1P8, HTR3E, EEF1AKMT4, EEF1AKMT4-ECE2, CLCN2, POLR2H, TRA2B, DNAJB11, TBCCD1, FETUB, SNORA81, SNORA4, MIR1248, MCF2L2P1, P3H2, P3H2-AS1, TMEM207,
IL1RAP, ENSG00000223812, LINC02037, GP5, ENSG00000229334, AC106706.2, LINC01972, LINC01968, XXYLT1-AS1, PPP1R2, ENSG00000224769, SDHAP2, LOC107984010, ARL8BP1, AC069257.1, AC092933.2, PAK2, RPL36P7, SDHAP4, FYTTD1, ENSG00000226435, ENSG00000291192, TUBB8P8, ZNF718, PCGF3,
RNF212-DT, CTBP1, MAEA, AC147067.2, LETM1, NSD2, ENSG00000278778, FAM86EP, ENSG00000253917, LYAR, ZBTB49, NSG1, MSX1, CYTL1, JAKMIP1, C4orf50, AC113615.1, JAKMIP1-DT, MAN2B2, MRFAP1, LINC02482, ENSG00000282742, BLOC1S4, LOC105369250, RNA5SP155,
ENSG00000251296, ENSG00000250573, LOC100422638, HS3ST1, LINC01097, ENSG00000250634, PFDN1P2, CD38, PROM1, RPS7P6, CLRN2, ENSG00000283219, KCNIP4, ENSG00000289849, CCDC149, RBPJ, ENSG00000251325, LOC100533708, ENSG00000288940, LINC02506, ENSG00000251438, ENSG00000248215, ENSG00000248227, ENSG00000231160, TLR10,
KLHL5, UBE2K, ENSG00000249019, AC095057.3, CHRNA9, MIR4802, RNA5SP160, RNU6-1195P, ENSG00000249745, TMEM33, ENSG00000249771, LINC02475, KCTD8, LOC100533736, GABRA2, ATP10D, ENSG00000286294, SLAIN2, FRYL, DANCR, LOC107986281, MIR4449, ENSG00000248375, PDGFRA, ENSG00000248184,
RN7SKP30, MRPL22P1, PAICS, PPAT, ARL9, HOPX, REST, AC019133.1, AC097501.1, LINC02271, RNU1-63P, UBA6-DT, ENSG00000270228, LOC100419046, MTND2P41, ENSG00000290407, TMPRSS11B, UGT2A2, UGT2A1, AMBN, GRSF1, RNU6-891P, SLC4A4, ENSG00000270098, PPBPP1,
PPBPP2, EPGN, ENSG00000250560, RCHY1, THAP6, SDAD1, STBD1, ENSG00000289515, SOWAHB, ENSG00000266270, RN7SL127P, PAQR3, ENSG00000249307, ENSG00000248408, FGF5, RNU5A-2P, MTCYBP44, ENSG00000252762, ENSG00000250826, ENSG00000234568, ENSG00000284516, AC124016.2, ENOPH1, TMEM150C, AC104063.1,
ARHGAP24, C4orf36, LOC100419572, HSD17B13, SPARCL1, RNU1-36P, RPL31P24, MMRN1, ENSG00000248817, RNA5SP164, ATOH1, HPGDS, ENSG00000289532, ADH1A, LAMTOR3, MTND5P5, AF213884.3, ENSG00000224207, ENSG00000251288, ENSG00000250651, AC004063.1, RNU6-351P, PPA2, ARHGEF38, ENSG00000250522,
ENSG00000248778, COL25A1, COL25A1-DT, MCUB, RRH, RNU6-205P, ENPEP, ENSG00000250103, PITX2, ENSG00000288685, TOX4P1, NEUROG2-AS1, ENSG00000250966, AC104779.1, ARSJ, RPF2P2, ENSG00000230671, USP53, TNIP3, EXOSC9, TRPC3, IL21, ENSG00000250322, ENSG00000251526, LOC124900775,
ENSG00000289869, AC093772.2, HSPA4L, SCLT1, LINC02377, R3HDM2P1, PABPC4L, LOC107986315, AC093903.1, MGAT4D, ENSG00000280262, TBC1D9-AS1, IL15, ENSG00000249806, GAB1, SMAD1, ENSG00000249245, AC093864.1, LSM6, ENSG00000279845, EDNRA, TMEM184C, ENSG00000251298, ARHGAP10, RNU6-1230P,
AC105343.2, SNORD73B, ENSG00000270681, PRSS48, SH3D19, RN7SKP35, FBXW7, MIR3140, RPS3AP18, ENSG00000213406, RNF175, MAP9, ENSG00000250398, RPPH1-3P, LINC02433, AC098679.5, PPID, ENSG00000289999, TOMM22P4, AC021134.1, MIR4454, NPY1R, HADHAP1, AC079768.4, LINC01612,
LOC124900869, MIR548T, HAND2-AS1, LOC105377543, AC012055.1, HPGD, ENSG00000251584, GPM6A, WDR17, ASB5, NEIL3, AGA-DT, LOC124900818, ING2-DT, RN7SL28P, ENSG00000249096, IRF2, IRF2-DT, AC099343.4, PRIMPOL, ENSG00000279460, SORBS2, ENSG00000290316, ENSG00000213332, MTNR1A,
ENSG00000272297, TRIML1, LOC107986337, ENSG00000250666, ADAMTS16, TENT4A, LINC02236, LOC105374642, CFAP90, LINC02221, ENSG00000279755, CCT5, CMBL, AC092336.1, LINC02212, ENSG00000250247, LOC107986376, LOC124900197, RETREG1-AS1, MYO10, RNA5SP180, LOC124900199, AC106744.2, CDH18, ENSG00000248591,
AC010387.2, PURPL, DROSHA, LINC02160, LOC124900637, SLC45A2, AMACR, ENSG00000289791, IL7R, RN7SL37P, CPLANE1-AS1, RNU7-75P, RNU6-1190P, AIG1P1, ENSG00000248651, PTGER4, C6, RIMOC1, GHR, ENSG00000248873, ENSG00000249516, ENSG00000261604, LINC02118, ITGA2-AS1, ENSG00000286048,
FST, NDUFS4, ENSG00000288957, LOC124900976, AC112198.3, ENSG00000240535, LOC100419851, RNU6ATAC2P, AC034245.1, AC008940.1, MAP3K1, ENSG00000235635, LNCBRM, LOC101928505, AC106822.1, AC008786.1, LINC02101, LINC02057, TRIM23, ENSG00000251391, AC010280.1, CCDC125, MAP1B, ENSG00000285804, ENSG00000251467,
ENSG00000242198, CERT1, F2RL1, ENSG00000289924, RNU6ATAC36P, SNORA47, ZBED3, ZBED3-AS1, PDE8B, HMGB1P35, ALDH7A1P1, WDR41, AC108482.2, RNU6-183P, DMGDH, BHMT2, BHMT, ENSG00000249829, AC008496.3, LINC01337, ZCCHC9, CKMT2-AS1, AC026726.1, AC027338.2, AC104118.1,
FTH1P9, RNU6-620P, RPL13AP14, ZP3P1, MIR4280, ENSG00000288569, RASA1, ENSG00000250705, POLR3G, MBLAC2, ENSG00000249514, PCBP2P3, ENSG00000276426, MCTP1, FAM81B, GGCTP1, ELL2, AC104123.1, MIR583, AC008883.3, AC008883.1, AC008522.1, RN7SL802P, ENSG00000251261, AC008948.1,
LINC02115, NUDT12, RN7SKP57, TMEM183AP6, RNU6-482P, ENSG00000250045, ENSG00000249026, ARL14EPL, AC114311.1, PRR16, ENSG00000248853, ENSG00000250847, ZNF474-AS1, CEP120, CSNK1G3, LINC02240, ENSG00000279118, ENSG00000214743, ENSG00000288697, ENSG00000249418, LYRM7, ENSG00000290020, RAPGEF6, GDF9, UQCRQ,
ATP6V0E1P1, ENSG00000280104, C5orf15, SKP1, UBE2B, SEC24A, C5orf24, DCANP1, AC109439.2, ENSG00000246323, CTNNA1, LRRTM2, PAIP2, ENSG00000249215, ENSG00000286403, ENSG00000250692, ENSG00000254363, LOC124901194, TMCO6, ZMAT2, PCDHAC1, ENSG00000288892, PCDHB3, PCDHGB1, AC005618.3,
PCDHGB3, PCDHGB4, PCDHGB7, PCDHGC4, FCHSD1, ARHGAP26, ENSG00000285366, ENSG00000249881, AC008652.1, PRELID2, ENSG00000239602, RBM27, RBM27-POU4F3, RNA5SP196, AC011352.1, AC011352.3, SPINK7, ENSG00000248647, AC012613.2, GRPEL2, ENSG00000285736, ENSG00000253865, IL17B, MIR145, ENSG00000248696,
CSF1R, PDGFRB, SLC6A7, SYNPO-AS2, DCTN4, IRGM, GPX3, ENSG00000290991, ATOX1, G3BP1, LOC100652758, GLULP1, RPL36AP20, MFAP3, FAM114A2, SAP30L, SAP30L-AS1, CNOT8, SGCD, RNU6-556P, MED7, ITK, RPL26P18, ENSG00000290601, ENSG00000253630,
AC134043.2, LINC01932, ENSG00000249738, PWWP2A, CCNJL, SLU7, MIR3142, ATP10B, GABRA6-AS1, GABRA1, GABRG2, ENSG00000253236, ENSG00000254297, AC011369.1, ENSG00000289702, C5orf58, ENSG00000253348, MIR3912, LOC124900201, ENSG00000280318, ENSG00000288737, AC008429.3, RPL26L1, RPL26L1-AS1, AC008663.1,
AC025752.1, ENSG00000250256, CEP192P1, ENSG00000289731, ENSG00000290935, ENSG00000280139, EIF4E1B, HK3, FGFR4, NSD1, ENSG00000246334, TMED9, ENSG00000170089, LOC728554, CCDC86P2, MRNIP, MRNIP-DT, ENSG00000231228, FOXO1B, LOC729707, SNORD96A, DUSP22, ENSG00000287265, AL357054.3, MYLK4,
ENSG00000232654, BPHL, TUBB2A, AL445309.1, LOC100507336, ENSG00000270504, TGILR, ENSG00000216657, ENSG00000285694, LYRM4-AS1, ENSG00000215057, AL031123.2, AL355336.1, AL139095.5, RIOK1, CAGE1, ENSG00000285216, AL138885.2, AL138885.3, ENSG00000229401, HIVEP1, ENSG00000145979, ENSG00000289257, MRPL35P1, AL353152.1,
GMPR, RNA5SP204, KDM1B, ENSG00000218976, RNF144B, ID4, ENSG00000219453, MRS2, C6orf62, ENSG00000288851, GMNN, ASS1P1, AL133268.2, ENSG00000217408, U91328.3, ENSG00000224447, H4C2, HFE, H2BC4, H2BC6, H3C6, H2AC10P, H2BC10, ENSG00000290789, BTN3A2,
BTN2A3P, ENSG00000290055, H2BC11, MIR3143, H2BC14, H2AC14, H2BC15, H4C13, H2AC17, RPLP2P1, OR2W4P, OR2W2P, ENSG00000219392, ZKSCAN8, PGBD1, ENSG00000287279, TRIM27, ZNF311, OR2N1P, TRIM26BP, ENSG00000224372, PRR3, GNL1, PPP1R10, MRPS18B,
ATAT1, NRM, MDC1-AS1, MDC1, MUCL3, TCF19, MICA, DDX39B, DDX39B-AS1, LST1, ENSG00000289375, LY6G6F, LY6G6F-LY6G6D, MIR1236, TAP2, ENSG00000250264, HLA-DMA, ENSG00000248993, TAPBP, ITPR3, ENSG00000271362, ENSG00000233183, MIR7159, RN7SL200P, ATP6V1FP1,
TCP11, ENSG00000272374, PPARD, TULP1, ENSG00000220734, MAPK13, PNPLA1, ENSG00000287891, C6orf89, ENSG00000286672, RN7SL273P, LOC124901525, BTBD9-AS1, BTBD9, DNAH8, ENSG00000236355, GLP1R, KCNK5, KCNK16, DAAM2-AS1, TDRG1, LINC00951, TREML3P, LINC01276, FRS3,
LOC124900222, BICRAL, AL035587.3, ENSG00000288564, DNPH1, AL359813.2, XPO5, POLH, ENSG00000231881, RN7SL811P, MYMX, ENSG00000272442, ENSG00000276156, LOC100420052, ENSG00000236164, ADGRF4, ENSG00000230204, IL17A, IL17F, LOC730101, LOC128092246, FBXO9, LOC128031835, RPL31P33, ENSG00000220666,
ENSG00000231441, RNU6-626P, RAB23, LOC124900229, AL646090.2, ENSG00000219085, LMBRD1, COL19A1, ENSG00000262803, NDUFAB1P1, B3GAT2, AL096709.1, KCNQ5-AS1, CGAS, ENSG00000289286, CD109, CD109-AS1, COX7A2, TMEM30A-DT, FILIP1, IRAK1BP1, LOC100419073, ENSG00000216352, LAP3P1, ENSG00000219951,
ME1, CEP162, ENSG00000218313, C6orf163, ENSG00000279616, RNGTT, ENSG00000287789, ENSG00000219627, MANEA, MANEA-DT, RN7SL509P, MMS22L, MIR2113HG, ENSG00000283010, ENSG00000289501, ASCC3, ENSG00000260000, ENSG00000218475, AL590608.1, LOC105377918, RNU6-117P, LINC02532, OSTM1, NR2E1, ENSG00000279498,
RPS12P13, AL390208.1, FIG4, AK9, LOC100420531, GTF3C6, ENSG00000229276, FYN-DT, LINC02527, AL050331.2, CALHM4, RWDD1, ENSG00000289304, NUS1, ENSG00000289372, SLC35F1, ENSG00000216809, ENSG00000169075, GJA1, RNU2-8P, ENSG00000275339, RNF217, RNF217-AS1, LINC02523, VIM2P,
RNF146, RNA5SP217, ENSG00000218725, ENSG00000288977, RNU4-18P, LINC01013, VNN2, RBM11P1, TBPL1, LOC128092253, ENSG00000220378, LINC01010, AL023693.1, ENSG00000236378, MTFR2, AL023284.4, LOC124901409, ENSG00000286646, LINC02539, SMIM28, ENSG00000218499, ENSG00000274594, CCDC28A, CCDC28A-AS1, ENSG00000288714,
ENSG00000234147, ENSG00000217495, PHACTR2-AS1, ZC2HC1B, LOC100131041, ENSG00000220739, ENSG00000289850, EPM2A, AL023806.1, AL023806.4, SHPRH, TAB2, PCMT1, CCT7P1, ULBP1, HSPA8P15, ESR1, SYNE1, RGS17, IPCEF1, ENSG00000288910, ZDHHC14, LOC124901447, TMEM181, SYTL3,
AL627422.2, RNU6-293P, RNU4ATAC18P, WTAP, AL035691.1, SLC22A3, RPL37AP4, LOC107986669, SFT2D1, RAMACL, ENSG00000291286, LOC124901462, CTAGE13P, PDCD2, AL731684.1, ENSG00000287883, FAM20C, PRKAR1B, UNCX, ELFN1, MAD1L1, GRIFIN, IQCE, AC072054.1, AP5Z1,
ENSG00000290673, AC092171.4, FBXL18, ACTB, AC004895.1, ENSG00000198580, CCZ1B, LINC03016, RPA3, UMAD1, ENSG00000283549, ENSG00000270611, ENSG00000235431, ENSG00000283117, SCIN, AC011287.1, AC006458.1, CRPPA-AS1, BZW2, AGR3, AHR, LOC101927609, ENSG00000283321, ENSG00000236318, MRM3P2,
FERD3L, ENSG00000285592, RNU1-15P, RAPGEF5, ENSG00000289109, RPS2P32, ENSG00000231328, RNU6-1103P, GSDME, OSBPL3, ENSG00000234406, LOC124901604, CBX3, HNRNPA2B1, AC010677.2, LINC02860, ENSG00000214869, HOXA11-AS, HOXA13, ENSG00000243766, ENSG00000276609, EVX1-AS, LOC128966558, ENSG00000288973, PLEKHA8,
AC007285.2, ENSG00000283618, ENSG00000235859, ENSG00000290103, PPP1R17, PDE1C, RN7SL505P, NPSR1, TBX20, ENSG00000289335, AC007652.2, LOC105375233, AC007349.1, AC007349.2, RNU6-565P, EPDR1, STARD3NL, TRGJP, TARP, TRGV7, ENSG00000226212, ENSG00000175741, ENSG00000289403, LINC01448, AC005537.1,
BLVRA, RPL32P18, TMED4, AC004938.2, PPIA, AC004854.2, RAMP3, ELK1P1, AC073325.1, UPP1, DDX43P2, SPMIP7, DDC, ENSG00000223475, FKBP9P1, ENSG00000227910, ERV3-1, CCT6P3, RSL24D1P3, VKORC1L1, GUSB, KCTD7, ENSG00000284461, ENSG00000225209, MIR4650-2,
POM121, AC211476.2, TRIM74, AC099398.1, ELN, GTF2I-AS1, GTF2IRD2, GTF2IRD2B, PMS2P3, RHBDD2, ENSG00000225726, FGL2, RNU6-337P, MAGI2-AS3, RPL10P11, AC003988.1, ENSG00000223514, EIF4EP4, ENSG00000230617, ENSG00000232605, ENSG00000233073, ELAPOR2, AC004023.1, CROT, TP53TG1,
ENSG00000273623, ENSG00000276185, RUNDC3B, ADAM22, ENSG00000228928, TVP23CP1, PTP4A1P3, AC000058.1, AKAP9, LRRD1, AC007566.1, VPS50, ENSG00000290101, ENSG00000231170, TECPR1, PDAP1, BUD31, PTCD1, CPSF4, ATP5MF, ATP5MF-PTCD1, ZKSCAN5, ZNF655, ENSG00000272647, CYP3A7,
CYP3A7-CYP3A51P, RPL7P60, PMS2P1, ENSG00000272752, ENSG00000290682, ZCWPW1, MEPCE, NYAP1, AC092849.3, FBXO24, SERPINE1, ENSG00000279724, ENSG00000278586, DPY19L2P2, ENSG00000235354, ORC5, ENSG00000225329, KMT2E, ENSG00000239569, RPL36P12, LOC100131785, ENSG00000280439, NAMPT-AS1, ENSG00000229626, LOC100421901,
ENSG00000223646, ENSG00000279288, LOC107986837, MDFIC, ENSG00000287829, WNT2, ENSG00000234001, CTTNBP2, ENSG00000224136, LINC02476, ING3, CPED1, ENSG00000234927, AC006364.1, ENSG00000227371, RNU6-11P, GPR37, LINC03043, LOC100418961, IMP3P2, OPN1SW, FLNC, ENSG00000275106, ENSG00000241573, ENSG00000286722,
ENSG00000290319, AC087071.2, KLF14, AC016831.6, PODXL, ENSG00000223436, AKR1B15, AC024084.1, LOC105375523, IFT56, UBN2, HIPK2, RNA5SP248, SLC37A3, MRPS33, TAS2R6P, TRBV5-1, TRBV5-7, TRBJ1-4, TRBJ1-5, TRBJ1-6, AC245427.2, TRPV5, TAS2R39, TAS2R40,
AC073342.2, TMEM139, TAS2R41, SLC16A1P1, ENSG00000290815, AC006974.2, AC005229.4, RN7SL569P, LOC101928733, ZNF862, ENSG00000280149, GBX1, ENSG00000240132, RHEB, GALNT11, AC006017.1, CNPY1, AC009403.3, SHH, LMBR1, UBE3C, ENSG00000233038, NCAPG2, DYNC2I1, AC004863.1,
ENSG00000223508, AC115485.1, AC087369.2, MCPH1, MCPH1-DT, AGPAT5, ENSG00000249898, ENSG00000289622, RNU6-682P, TNKS, RP1L1, MIR1322, ENSG00000269954, GATA4, ENSG00000255144, ENSG00000255174, ENSG00000254507, FAM86B1, AC145124.1, FAM86B2, AC106845.1, ENSG00000214366, AC011586.1, MICU3, ENSG00000289225,
ENSG00000254054, ASAH1, CSGALNACT1-AS1, CSGALNACT1, SLC18A1, PIWIL2, ENSG00000254064, CCAR2, TNFRSF10B, TNFRSF10B-AS1, AC100861.2, ENSG00000253390, NKX2-6, AC012574.1, ENSG00000254002, AC107373.3, ENSG00000253100, ADRA1A, SCARA5, MIR4288, AC108449.2, ENSG00000280147, LINC00589, SARAF, AC026979.3,
RBPMS, RBPMS-AS1, AC068672.1, NRG1-IT1, NRG1, AC124290.2, ERLIN2, ENSG00000233170, LETM2, LINC03042, ZMAT4, LOC124900271, RPL17P30, RNU1-124P, VN1R46P, ENSG00000255497, CYP4F44P, LOC124901942, LOC105375814, ENSG00000248347, ENSG00000253817, PRKDC, ENSG00000224594, CLXN, AC044893.2,
AC090186.1, AC064807.3, AC022034.3, AC022034.4, RGS20, RNU6-1331P, ENSG00000253667, SBF1P1, RPS20, SNORD54, ENSG00000253603, AC012103.1, FAM110B, ENSG00000288041, NSMAF, LOC124900267, AC087664.1, ENSG00000253879, AC068389.3, AC022182.1, AC022182.2, ENSG00000254119, ENSG00000254120, XRCC6P4, YTHDF3,
ENSG00000270673, MIR124-2HG, CRH, SNORD87, ENSG00000245910, RNA5SP268, ENSG00000250869, ARFGEF1, ARFGEF1-DT, LOC105375888, RN7SKP29, ENSG00000287230, AC078906.1, LOC101926908, RPL7, RDH10, ELOC, RNU6-1300P, GDAP1, AC103952.1, PI15, CRISPLD1, LOC102724858, ENSG00000253919, AC009686.1,
FABP5, ENSG00000254027, ENSG00000237264, ENSG00000253374, FABP12, SLC10A5, ENSG00000260493, LOC105375623, RNA5SP272, C8orf88, AC104211.4, FLJ46284, PDP1, MIR378D2HG, MIR378D2, RPL34P18, ENSG00000275386, ESRP1, ENSG00000261437, INTS8, TP53INP1, CFAP418-AS1, ENSG00000271349, SDC2, MTDH,
ENSG00000270861, ERICH5, POP1, RNU6-914P, RNU6-748P, LOC100420057, ENSG00000253666, AP000424.2, PABPC1, RNU4-83P, ZNF706, NCALD, UBR5, ENSG00000253669, AZIN1, ENSG00000253320, RPL5P24, ENSG00000250929, BAALC, DPYS, RPL17P32, ZFPM2, RPL12P24, AP000428.1, ENSG00000253228,
AC022634.2, ENSG00000248050, ENSG00000241385, LINC01608, RNA5SP276, LOC124902005, LINC00536, UTP23, MED30, EXT1, ENSG00000242206, ENPP2, ENSG00000244642, ENSG00000250290, AC068413.1, AC135166.1, KLHL38, LOC101927588, MIR6844, MTSS1, SQLE, AC024681.2, AC084116.1, RN7SKP226, ENSG00000254275,
ENSG00000253225, AC103718.1, LOC124900265, AC022973.4, LOC124902027, EFR3A, HHLA1, TG, DPPA3P7, ENSG00000283197, ENSG00000278454, ENSG00000278898, AC083843.2, ENSG00000289405, RNU1-35P, LINC02055, TRAPPC9, AC103758.1, SLURP2, CYP11B1, CYP11B2, LY6E, ENSG00000247317, ZFP41, AC067930.3,
MIR6845, PLEC, MIR6846, OPLAH, AC109322.1, MIR6847, GPAA1, HSF1, MIR6848, ADCK5, RN7SL395P, AL158832.2, KANK1, DMRT2, PUM3, ENSG00000215297, GLIS3, ENSG00000228322, RNU6-694P, RPS6P11, SPATA6L, ENSG00000182347, MTCO3P11, MTND4P14, INSL4,
AL354707.1, ENSG00000214121, MPDZ, RPL7AP47, ENSG00000289969, FREM1, RNU6-319P, ENSG00000213362, AL391834.3, RPL7AP48, IFNA20P, MIR31HG, ENSG00000235108, TUBB8P1, AL359922.2, IZUMO3, AL353811.1, AL356133.2, PLAA, TEK, EQTN, AL451123.2, MIR873, PDK1P1, ACO1,
TZMP1, ENSG00000236796, SUGT1P1, TRBV23OR9-2, TRBV25OR9-2, PRSS3, ENSG00000226801, MIR4667, RMRP, RN7SL22P, MIR6853, ENSG00000225639, GLIPR2, MELK, AL512604.3, EBLN3P, EXOSC3, SLC25A51, ALDH1B1, PGM5P2, LOC124902333, ZNG1E, PGM5, LINC01506, AL354794.1,
APBA1, ENSG00000268364, C9orf85, RNA5SP285, ENSG00000236862, ANXA1, AL451127.1, LOC100420008, ENSG00000202217, TRPM6, VPS13A-AS1, GNAQ, LNCARSR, MTND2P9, FRMD3, NTRK2, AGTPBP1, ENSG00000165121, TUT7, GAS1, GAS1RR, ENSG00000232743, AL390791.1, SEMA4D, LOC124902324,
LINC03062, AUH, ENSG00000233081, RPL21P82, ENSG00000225511, CENPP, NOL8, ENSG00000200570, MIR548AU, AL360020.1, ENSG00000286203, SLC71A2, PCAT7, FBP2, FBP1, MIR6081, ENSG00000158169, PTCH1, AL161729.1, RNU2-46P, HSD17B3, ENSG00000233820, CTSV, ENSG00000289356, XPA,
AL354726.1, NANS, CORO2A, MIR6854, ADIPINT, ENSG00000271086, NR4A3, BAAT, ALDOB, ENSG00000270982, RNF20, NIPSNAP3B, CT70, ENSG00000201583, SLC44A1, AL451140.1, ENSG00000236005, RN7SL659P, LOC100288416, ELP1, TXNDC8, ZNF483, RNA5SP295, PTBP3, KIAA1958,
ENSG00000230185, SNX30-DT, ZNF883, ENSG00000291094, FKBP15, POLE3, C9orf43, RGS3, ENSG00000237073, AL162727.1, MIR455, TEX48, ENSG00000230284, TNFSF8, TNC, AL691420.1, PAPPA, AL137024.1, PHF19, AL513122.2, RN7SL187P, LHX6, OR1J1, OR1L1, OR1L3,
GPR21, MIR600, NEK6, RN7SL302P, OLFML2A, FXNP2, RABEPK, RALGPS1, NIBAN2, ST6GALNAC6-1, PIP5KL1, ENSG00000234771, PTGES2, BBLN, MIR199B, MIR3154, AL359091.4, DYNC2I2, DOLPP1, AL592211.2, ENSG00000179082, ENSG00000226355, PRRX2-AS1, ENSG00000288924, HMCN2,
FUBP3, RPL19P15, PRDM12, EXOSC2, ENSG00000288727, AL160271.2, TSC1, CEL, ENSG00000290769, SURF4, REXO4, SLC2A6, ENSG00000273249, PPP1R26, KCNT1, CAMSAP1, LCN6, LCN8, TRAF2, MIR4479, ENSG00000198454, CLIC3, LINC02908, NELFB, EXD3,
NOXA1, MIR602, MT-TF, MT-RNR1, MT-ATP6, MT-CO3, MT-TK, MT-ATP8, SLC25A6, P2RY8, ARSH, RNU6-114P, PRKX-AS1, MIR651, AC003666.1, ENSG00000278218, TLR7, LINC02154, TCEANC, GPM6B, LOC124905268, RNU5F-7P, ENSG00000226536, LOC124905266, SCML2,
ADGRG2, AL807740.1, SAT1, SAT1-DT, EIF2S3, ZFX-AS1, POLA1, ENSG00000236828, AL591378.1, LOC100420325, MAGEB16, H2AP, SYTL5, SRPX, RNU7-7P, MIR3937, ATP6AP2, GPR34, ENSG00000287223, FUNDC1, ENSG00000226048, ENSG00000288759, UBA1, ENSG00000235636, TIMP1,
UXT, UXT-AS1, PIM2, RNU6-722P, TFE3, PRICKLE3, FOXP3, PPP1R3F, ENSG00000286181, ENSG00000290184, MIR532, MIR188, NUDT11, MAGED1, FAM156A, TSPYL2, MIR6895, RPSAP62, ENSG00000236571, HSD17B10, HUWE1, ENSG00000226110, PHF8, TRO, ENSG00000234466,
VCF2, PSMA5P1, SPIN2P1, SPIN2A, ZXDA, ATXN7L3P1, ENSG00000226820, YIPF6, ENSG00000289038, EDA, MED12, GCNA, PHKA1-AS1, ENSG00000233162, ENSG00000278039, ENSG00000278421, ENSG00000275625, LOC100533728, MIR4328, TENT5D, CHMP1B2P, ENSG00000231875, HDX, ENSG00000283446, POF1B,
ENSG00000223707, KLHL4, ENSG00000229946, AC234775.3, ENSG00000223546, Z68871.1, TMSB15B, ENSG00000231728, FAM199X, NRK, DNAAF6, ENSG00000227610, PRPS1, ENSG00000289923, TSC22D3, AMMECR1, RTL9, CHRDL1, ENSG00000234349, AMOT, ENSG00000230502, TNPO3P1, ENSG00000289287, SNORA35, ENSG00000238223,
IL13RA1, ENSG00000250995, LINC01285, RNF113A, NDUFA1, AKAP14, RNU7-68P, MCTS1, LOC107985645, THOC2, RPL32P35, RBMX2, ARHGAP36, LINC01201, IGSF1, FIRRE, ENSG00000235190, RNA5SP514, RAP2C, RAP2C-AS1, GPC3-AS1, MIR106AHG, RPL36AP54, PABIR2, RTL8A,
ENSG00000234228, CT55P2, ENSG00000284994, HTATSF1, GPR101, ZIC3, MIR505, LINC00632, RNA5SP517, ENSG00000274579, IDS, MAMLD1, MTM1, RNA5SP525, VMA21, AF274853.1, PASD1, MIR452, MIR224, MIR105-1, ZNF185, PNMA6F, TREX2, HAUS7, ARHGAP4,
HCFC1-AS1, DNASE1L1, ATP6AP1, ATP6AP1-DT, PLXNA3, ENSG00000232155, ENSG00000224069, EEF1A1P31, AC010737.1, ENSG00000228411, ENSG00000274837
